Gene list: TG(14:0/20:4(8Z,11Z,14Z,17Z)/22:2(13Z,16Z))
Species: Homo sapiens
Database: Harmonizome dataset HMDB Metabolites of Enzymes
Link: http://www.hmdb.ca/metabolites/HMDB42831
Set type: metabolite
Association: protein-metabolite associations by manual literature curation
Measurement: association by literature curation

Genes (34):
- LIPA (lipase A, lysosomal acid type)
- MOGAT3 (monoacylglycerol O-acyltransferase 3)
- LPL (lipoprotein lipase)
- CPT1B (carnitine palmitoyltransferase 1B)
- SLC27A1 (solute carrier family 27 member 1)
- CEL (carboxyl ester lipase)
- PNPLA4 (patatin like domain 4, phospholipase and triacylglycerol lipase)
- MOGAT2 (monoacylglycerol O-acyltransferase 2)
- APOE (apolipoprotein E)
- DGAT1 (diacylglycerol O-acyltransferase 1)
- DGAT2 (diacylglycerol O-acyltransferase 2)
- APOA4 (apolipoprotein A4)
- PNLIP (pancreatic lipase)
- PNLIPRP1 (pancreatic lipase related protein 1)
- CPT2 (carnitine palmitoyltransferase 2)
- MGLL (monoglyceride lipase)
- LIPC (lipase C, hepatic type)
- CES1 (carboxylesterase 1)
- PNPLA3 (patatin like domain 3, 1-acylglycerol-3-phosphate O-acyltransferase)
- APOA1 (apolipoprotein A1)
- CD36 (CD36 molecule (CD36 blood group))
- APOB (apolipoprotein B)
- MOGAT1 (monoacylglycerol O-acyltransferase 1)
- LIPE (lipase E, hormone sensitive type)
- CPT1A (carnitine palmitoyltransferase 1A)
- MTTP (microsomal triglyceride transfer protein)
- LIPG (lipase G, endothelial type)
- APOC3 (apolipoprotein C3)
- APOA5 (apolipoprotein A5)
- PLB1 (phospholipase B1)
- PNLIPRP2 (pancreatic lipase related protein 2 (gene/pseudogene))
- P4HB (prolyl 4-hydroxylase subunit beta)
- CETP (cholesteryl ester transfer protein)
- LIPF (lipase F, gastric type)
